Flunarizine
Homo sapiens, Harmonizome dataset DrugBank Drug Targets

Link: http://www.drugbank.ca/drugs/DB04841
Set type: drug
Association: protein-drug associations by manual literature curation
Measurement: association by literature curation

Genes (8):
HRH1, CALM1, CYP2A6, CACNA1H, CACNA1G, CACNA1I, CYP1A1, CYP2B6
